trehalose-phosphatase activity
Candida parapsilosis CDC317, Gene Ontology annotations

Catalysis of the reaction: alpha,alpha-trehalose 6-phosphate + H2O = alpha,alpha-trehalose + phosphate.

Identifier: GO:0004805
Synonyms: trehalose phosphatase activity
Parent terms: is a sugar-phosphatase activity
Aspect: molecular function
Evidence codes: IEA electronic annotation

Genes annotated directly (1):
- TPS2 (trehalose-phosphatase): enables, IEA
